Gene list: ER membrane protein complex
Species: Homo sapiens
Database: Enrichr library Jensen COMPARTMENTS
Set type: proteins located in a subcellular compartment
Resource: http://compartments.jensenlab.org/

Genes (9):
EMC3, MMGT1, EMC4, EMC7, EMC8, EMC9, EMC1, EMC2, EMC6
